Organism: Homo sapiens
Source: miEAA, NPInter precursor

microRNAs (1):
- hsa-mir-421

microRNA set: HIST1H2AG
